Transcription factor: HAND2 (heart and neural crest derivatives expressed 2)
Species: Homo sapiens
Database: ChEA3 tissue library, heart
Content: genes co-expressed with the factor in samples of this tissue

Co-expressed genes (300):
ADAM11, CCDC8, FXYD6, UNC5CL, RCSD1, EMILIN2, EVL, CELSR1, ERBB2, PRDM16, PRDM11, GATA4, BCAM, HEY2, OGDHL, SMARCD3, NYNRIN, MMP15, PNCK, PNMA8A, SIX5, CABIN1, PFKP, PRKAR1B, ADAMTS19,
HEPH, EFNB3, SOX12, DCHS1, PPFIA4, DAB2IP, TSPOAP1, MVB12B, REPIN1, WNT11, CACNA1G, HCN4, KLHDC3, MATCAP1, IRF2BPL, TSC22D2, NDN, GBA2, CACNA1H, RGS12, FAM171A2, TMC6, SNTA1, CRTC1, PPP1R14C,
MAGEF1, KLHDC8B, PAGR1, FBH1, CHKA, CCDC85C, PDGFD, PBX2, CYFIP2, PAK4, ENTREP1, ASPNAT, PRR5, CADM4, MYL4, FOXO6, SREBF2, CAMK2A, COL18A1, MIR1915HG, TMEM94, DIPK1B, RASSF5, CASZ1, MYO18A,
GATA6, KIF26B, TSPAN9, SPSB4, NFYC, SMO, MTSS1, SHC2, ADGRB2, PACS2, IRX4, RAI1, WDR6, H1-10, OBSL1, NISCH, EZR, IGSF3, ZNF467, FGF18, RNF207, BMP7, BMP5, COL11A2, SSBP4,
GREP1, PRRT4, KLHL22, TNFRSF19, AHDC1, SOBP, RTKN, ATXN7L3B, FBXL22, LRFN1, MIB2, MAN1C1, SLC25A5, ZNF362, TRMU, MDFI, B4GALNT3, ZNF512B, LBH, SH2B1, CORO6, GPI, FBXO46, LRRC10, BMF,
SLC25A6, NEURL2, SIPA1L2, PRR12, AKAP8L, RADIL, SMTNL2, RABL6, GGA2, MEIS2, TMEM163, MYL7, HDAC6, TNNI1, KCNH2, GOLGA8A, GJA3, HDAC5, PLEKHA7, DNMT3A, TSPAN11, RHOT2, SH3BGR, MGAT3, ZCCHC24,
COLEC11, TRIM24, FOXRED2, ZNF853, LINGO1, LPCAT4, MAGED2, BAG6, CACFD1, MTA1, DNAJC6, VARS2, LCN12, EBF4, UNK, TMEM178A, RPL18, APBB1, GABBR1, SPEG, PTOV1, FAM162A, ALDH4A1, JUP, ZNF219,
PRDX2, NGFR, CPSF1, PJA1, NUMA1, USP11, LDB1, TPRN, PTPRD, PRRC2A, FZD1, PCDHAC2, CPXM1, PTH1R, PICK1, VPS37B, PRICKLE1, NECAB3, KIF26A, TMEM141, PGAP3, CCDC3, SDK1, CBFA2T2, ZNF444,
NKX2-5, NAP1L3, SGSM2, PLAAT1, GPR173, MICAL3, CTDSP1, EXTL3, LRATD2, FIGN, GRID1, NREP, TSPYL3, LY6H, EPHB3, EDNRA, MAPKBP1, DCAF7, ATP1B1, SHD, PCDHA10, MAPK8IP3, FOXP4, TAB1, NELL1,
ARHGEF9, UBE2O, STK39, NPNT, MAZ, FNTB, QPRT, TBX10, HIP1, KCNQ5, TNK2, CFAP20, NOP53, FANCE, AJM1, TRAPPC9, SRCIN1, GCK, LRRN4, RBM24, SEMA6D, SNCAIP, RAB11FIP3, OIT3, PLD3,
MDK, ST6GAL1, PATZ1, TEAD3, PUDP, JPH2, MTUS2, HID1, ATP6V1G2, ARMCX6, RGPD2, PHF19, SMYD1, GPSM1, ATP5MC2, NAT14, DHX30, FAAH, VASH1, SAMD10, RPS15, LRRC61, SPATA25, PRXL2B, SAMD1,
SPPL3, UNC45B, SCRIB, ZNF496, ARSD, TRIR, RPL29, PCDHA2, SCMH1, C1QL1, DKKL1, CIB2, AKT1, SORD, ETV1, PCDHB15, RTN4RL1, EXOC3, SDK2, ZNF436, ZFP36L1, NAA40, CALM3, NUP210, ANO8
